NOC4L human tf ARCHS4 coexpression
Homo sapiens, Enrichr library ARCHS4 TFs Coexp

Set type: genes whose expression correlates most with the named gene across public RNA-seq samples
Resource: http://amp.pharm.mssm.edu/archs4

Genes (299):
AAMP, ABHD16B, ADISSP, ADRM1, AKT1S1, ALG3, ALYREF, AP2S1, APRT, ARF1, ARHGDIA, ARL14EP, ARL6IP4, ARMC6, ATAD3A, ATP1B3, AURKAIP1, BCKDK, BCL2L12, BOP1, BRMS1, BSG, C1QBP, C2CD4D, CCDC124,
CCDC137, CCDC85B, CCDC86, CCT7, CD320, CDC20, CDC37, CDT1, CFL1, CHCHD2, CHERP, CHTF18, CLPP, CLTA, COMTD1, COPE, CSNK2B, CTU2, CXXC1, CYC1, DCAF15, DCTPP1, DDX20, DDX39A, DDX54,
DGCR6L, DHX37, DHX40, DOHH, DPH2, DPH7, DPM2, DRAP1, DTYMK, DUS3L, DYNC2I2, E2F4, EBNA1BP2, EDC4, EIF3B, EIF3G, EIF4EBP1, EIF4H, EIF5A, ELOCP2, EMD, EXOSC4, FADD, FAM174C, FARSA,
FASTK, FBXL6, FBXW5, FPGS, GADD45GIP1, GALK1, GET3, GPS1, GPX4, GRWD1, GTF3C5, GUCY1B2, GZMM, H2AX, HEBP2, HGS, HINT2, HM13, HNRNPA1P44, HNRNPAB, HNRNPM, HSF1, HSPBP1, IFRD2, IMP3,
IMPDH1, INAFM1, IPO4, IRAK1, IRF2BP1, ISOC2, JMJD4, KLF16, LMAN2, LSM4, LSM7, MAD2L2, MAF1, MAP1S, MAZ, MCM2, MCRS1, MDH2, MED16, METTL26, MLF2, MLST8, MPDU1, MPV17L2, MRPL12,
MRPL2, MRPL28, MRPL37, MRPL38, MRPL4, MRPL41, MRPL9, MRPS12, MRPS2, MRPS26, MRPS34, MRTO4, MTX1, MYBBP1A, MYBL2, MYDGF, MZT2B, NAA16, NCLN, NDUFB10, NDUFS6, NDUFS8, NDUFV1, NELFB, NFKBIB,
NHP2, NME2, NME2P1, NOB1, NOC2L, NOP16, NPM3, NSUN5, NUBP2, NUDC, NUP85, OR6K1P, PA2G4, PES1, PFN1, PHB1, PHB2, PKMYT1, PKN3, POLD1, POLD2, POLR2E, POLRMT, POP7, PPAN,
PPP4C, PPP5C, PRCC, PREB, PRELID1, PRMT1, PRMT5, PRPF19, PRPF31, PSMA7, PSMC3, PSMD3, PSMD8, PSME3, PSMG4, PTBP1, PTGES2, PTMAP3, PUF60, PUSL1, PYCR1, PYCR3, RAC3, RALY, RANBP1,
RAVER1, RBM14, RBM42, RECQL4, RFX1, RNASEH2A, RNF126, RNPS1, RP1-292B18.1, RP11-192C21.1, RP11-356M20.2, RP11-77K12.1, RPL18, RPL23AP29, RPL23AP8, RPL24P2, RPL24P7, RPL29, RPL32P34, RPL35P1, RPL8, RPS12P21, RPS15, RPS19BP1, RPS2,
RPS3P7, RPSAP10, RPSAP5, RPUSD1, RRP1, RRP7A, RRP9, RUVBL2, SCAND1, SDF2L1, SELPLG, SENP3, SF3A2, SF3B4, SF3B5, SGTA, SIVA1, SLBP, SLC1A5, SLC25A10, SLC25A6, SLC2A4RG, SLC33A2, SLC39A3, SLC52A2,
SMARCB1, SMPD4, SNRPA, SNRPB, SRM, SRRT, SSNA1, STUB1, SYNGR2, TARBP2, TBL3, TCOF1, THAP7, THOC3, THOC6, THOP1, TMEM161A, TMEM250, TMUB1, TOMM40, TOP1MT, TOP3B, TRABD, TRAP1, TRAPPC2B,
TRIM28, TRIP6, TRMT1, TRMT61A, TSSC4, TTLL12, TUBB4B, TUFM, UBALD1, UBE2S, UNG, VARS1, WDR18, WDR4, WDR46, WDR5, YDJC, YIF1A, YIF1B, ZNF524, ZNF593, ZNF598, ZNHIT2, ZNRD2
